Organism: Danio rerio
Source: Gene Ontology annotations
Aspect: biological process
Evidence codes: IBA biological aspect of ancestor; ISS sequence or structural similarity

Genes annotated directly (3):
- bicdl1 (BICD family like cargo adaptor 1): involved in, ISS; IBA
- bicdl2 (BICD family like cargo adaptor 2): involved in, IBA
- si:ch211-235m3.5 (si:ch211-235m3.5): involved in, IBA

GO term: Golgi to secretory granule transport
The directed movement of proteins from the Golgi to a secretory granule. The secretory granule is a membrane-bounded particle, usually protein, formed in the granular endoplasmic reticulum and the Golgi complex.
Identifier: GO:0055107
Parent terms: is a intracellular transport
